Apolipoproteins C
Homo sapiens, Enrichr library PhenGenI Association 2021

Set type: genes mapped to variants associated with a trait
Resource: https://www.ncbi.nlm.nih.gov/gap/phegeni

Genes (37):
SAP130, VDAC1P12, HSPE1P16, SPATS2L, CCDC3, ASTN2, TNFSF11, RNF141, USH2A, GLDN, AMMECR1L, ANO6, MSRB3, PHKBP2, C16orf82, FAM216B, MIR4757, DCHS2, NACAP9, SFRP2, RPL29P3, FKBP1A-SDCBP2, EI24P1, MAGI2, MIR7977,
PRDX2P4, PGBD4P8, MAP1LC3BP1, FKBP1A, LINC01376, MAIP1, NFIA, SIM1, LINC00457, LINC00276, SLC24A2, C2orf69
